# ZBTB1 (zinc finger and BTB domain containing 1)

Organism: Homo sapiens
Source: ChIP-Atlas target genes
Method: ChIP-seq peaks within 1 kb of the transcription start site, averaged over public experiments; at most 1,000 genes are listed

Genes ranked by mean peak score (820):
INTS12, GSTCD, PMS1, ORMDL1, NPAS4, XKR7, SLC39A13, IQSEC3, ZNF768, NELFB, MTRNR2L2, VWA8, HTR5A, TMEM237, MTRNR2L8, PRKAB1, RAD50, CELSR3, EPHA10, KAT6B, GLRA1, HOMER1, L1CAM, CPLX2, RAB37,
PRC1, MAPK8IP2, SNAPC3, EFNA1, UBE3B, DYNC2I2, CYB5R4, TOM1L1, SST, FIGNL1, GCLM, MTG1, SNAP25, RPL37, FNTA, STX18, SKIDA1, RNFT1, SCRT1, TPM3, CASC3, UBE3C, SPCS1, GLT8D1, EIF1AD,
BANF1, ARFGEF2, SLC39A11, NRL, DCAF11, TMEM248, STX16, ASB13, RPAP3, MTMR12, SSBP1, PIKFYVE, AK2, LHFPL5, COX16, GBA1, NUF2, GJA10, RANBP3, DHTKD1, LAMP1, VPS35L, SELENOH, TEX19, POLR3H,
HPCA, HES1, STAT6, BIRC6, OGDHL, POLR2J3, EXO1, BARHL1, ABCD4, FAM8A1, TSHZ2, RUNX1, PNPLA8, NXNL2, AVPI1, FAM53C, CDC25C, LRRC58, TSLIG1, RBBP4, COL6A1, BRWD1, ARL6IP1, KAZN, CPNE9,
FAM184A, CDK14, SMG9, CROT, DNAJC6, CHGB, DNAJC2, UNC80, PPP4R3A, HOXB13, EIF2D, WDR45B, C12orf57, PDCD2, SLC25A45, NPPB, PHF3, GTF2H3, EIF2B1, TFAM, GRM1, PPIL1, TOB2, CCDC97, RELT,
RWDD2A, PGM3, RAB5A, EFHB, SPTBN1, CABIN1, SNX24, ZNF790, TTC1, ZNF687, USP35, KCTD21, KIFC2, ZFTRAF1, CDK20, POLR3B, KCNH6, STMN3, MARCHF4, ATF7IP, MANBAL, COCH, ZNF566, ZNF891, ZNF10,
AURKAIP1, LRFN3, PLA2G15, PTPRU, ZNF529, ZNF382, SRSF7, SLC31A1, NDUFA12, FKBP15, IGDCC4, PKM, SC5D, GSAP, CATSPERG, NTSR2, MACIR, CADM4, H4C12, GPR137, GABARAPL1, CCDC107, ZNF69, KDM3A, STX4,
RMND5A, EPB41L1, TUBB3, TMEM62, SOD2, PRPF3, ZKSCAN2, MMP24, SIRT1, CLVS1, SCRT2, ARID2, FAM227B, DTWD1, WDR36, EPHB1, CENPF, ZMPSTE24, TMEM127, CIAO1, USP9X, DCAF10, DNAAF8, ANKS3, FRA10AC1,
GRM2, GCFC2, BLOC1S6, ADAR, SCGN, GATA4, UFC1, KCNK12, MTM1, WTAP, MANSC1, VWC2L, USP32, OPRM1, EEF1A1, SRRM3, TRAF6, RAG1, ECE1, SIRT4, WASHC2A, ZNF260, PTPRN, LRRC37B, EPHA4,
PDE4A, BNIP3, IFT54, ZNF383, SIAH1, WDR74, SVOP, SCAMP5, DCLRE1B, AP4B1, WDR33, MRPL41, IBA57, SCN1B, EMC2, PLD6, PRKAA1, SLC39A3, ISL2, SOX8, LMF1, CHRM4, CCDC92B, RTEL1, CIC,
ANP32E, USP17L5, USP17L30, USP17L29, USP17L28, USP17L27, USP17L26, USP17L25, USP17L24, NEUROD4, SLC12A5, CDS1, CTSL, CHGA, USP17L18, USP17L11, ZNF346, GTF3C3, TMEM179, SLC35E2B, TMBIM4, PKIG, MTF2, ZFP30, VGF,
SPDYE14, SPDYE10, GPR6, GPN3, FAM216A, CYP4F11, DTX4, USPL1, SPG11, SEC14L4, HMGB1, SMAP2, HMGA1, HEATR5A, CEBPD, ACSL6, AP3B2, TMEM181, RRP9, PARP3, ERBB3, BLTP3B, TMEM242, RPL36AL, MGAT2,
KCTD5, GPRC5B, SLC7A6OS, PRMT7, RLIG1, GMCL1, OTUD7B, CCT8, ANK1, SEZ6, ACACA, SPAG9, HOXC5, NOC3L, PSMG1, PRRT4, MAD2L1BP, DLAT, ACAT2, PAQR7, UNC13A, NCK1, C17orf75, TOR1B, SYNJ1,
NECTIN2, HEMK2, CTXN2, PRMT5, LEMD3, HECTD1, ZNF195, ATE1, PAXBP1, CSDE1, ANKRD50, TCTA, RHOA, PAK4, PDIK1L, DTNBP1, SGF29, PARP1, SNAPC1, WASHC2C, CHRNB2, FER, ELAC1, ZBTB12, POLDIP3,
TPK1, SEMA6A, MRPL21, IGHMBP2, SCFD1, LZTR1, PGRMC2, MAPK6, VDAC1, PIH1D2, NKAPD1, CNOT2, BRIP1, SUPT16H, NUP155, NME1-NME2, NME1, MRPL44, MLEC, HSH2D, NOC4L, MRPL39, KIFC3, GCHFR, DDX51,
CHUK, ACTL6B, PSRC1, TTI2, SRP54, SPRING1, RTN2, RNFT2, SMYD4, RPA1, MBD6, CCDC169-SOHLH2, CCDC169, BRD2, SAR1B, S100A8, PPP3R1, PGBD5, MARCHF11, CPNE4, LEMD2, HBQ1, DHRS2, SYNJ2, RAC3,
FOXK2, SEC23A, ERBIN, RNF130, CLIC4, C5orf63, RPLP1, ERAP1, ANAPC11, ALYREF, PEAK1, NR1H3, HMG20A, ATAD2, ACP2, ABCA5, YIF1A, SPSB1, PCYT1A, H4C3, FN3K, ATXN2L, ZNF565, ZNF146, PEMT,
NDUFS7, LTN1, GPR78, CYLD, CCAR2, ZSCAN21, PCNA, MLH3, LMAN2, LBX2, KPNB1, DUSP14, ZCCHC7, NSG2, ATXN7L2, COL6A2, ATP2C1, YEATS2, DENND4A, CRH, CAPNS1, LARP1B, ENOSF1, CAMK2N1, ARHGAP28,
ZC3H14, TADA1, NEIL1, FUS, ETS2, CDIPT, SNRNP70, SGK1, ASNS, TTC6, TGFA, SRSF6, FOXA1, COQ8A, ZNF181, UBE2QL1, SMG7, PER1, KCNH4, IDE, ZNF571, ZNF540, RAB12, MRPL53, DHRS4L2,
CERS6, ASGR2, SLC38A2, PMVK, MICU3, ICA1L, FBXW8, ATRN, TMEM259, SLC44A1, MIER3, MED4, H3-3B, EPM2A, CUL5, ANKHD1-EIF4EBP3, ANKHD1, TULP3, TMEM41A, PRDM6, PPID, EEF1AKMT1, CEP68, PSME4, GPR158,
ACYP2, ZNF503, PURA, HIP1, HDDC2, COPS6, BRMS1L, ASH1L, TRDMT1, SARM1, PGM2, CAMLG, RPH3A, NDUFAF1, KCNC1, ZFP64, TEFM, SNX5, RPSA, PNN, MGME1, USP31, TRAF2, PGD, NUP153,
NPDC1, LMO7, DIABLO, CKMT1A, CCNL1, MLLT1, KANSL3, TSLIG3B, DTD2, ZNF850, OSBPL3, FBXL4, CBR1, SLC2A12, PANK2, NDUFA2, LYPD5, IK, ZNF829, ZNF568, RPL37A, PARP4, MFF, NTMT1, MAN2C1,
C9orf50, TMEM18, SPACA6, SLC6A6, PLK5, FITM2, TMEM169, PECR, SANBR, ITPRIP, DNMT3A, CREM, C4BPB, THUMPD3, TACO1, ROR1, POLR3D, NEDD9, CPN2, CCDC83, TIMM9, MRPS18C, KIAA0586, HELQ, EBAG9,
CD55, CA11, POLR3G, NET1, MLST8, MBLAC2, HSPE1-MOB4, HSPE1, HSPD1, HDAC2, DCPS, LRRC59, LNPEP, KXD1, ERCC6L2, ZNF527, TTC3, RNPS1, PIGP, PDE1C, MIA2, INTS2, ENO1, CD320, DYNLT2B,
STRN3, PRORP, PPP2R3C, FNIP2, CCDC187, AP4S1, ZNF345, SUPT3H, SRSF1, SMG8, R3HDM2, NDUFS3, KBTBD4, HEXA, FBH1, ATP5MC2, ANKRD16, VMP1, TUBD1, TRIP4, SCD, RPS6KB1, PTRH2, CCDC6, TPRG1L,
SMU1, PEX3, PAFAH2, CDIP1, ADAT2, TUBGCP3, REXO4, PET117, NEU4, KAT14, ETV3, DSTYK, NELFA, JMJD1C, DDX1, CDC50A, RNASET2, PRRC2B, PLPBP, OSGEP, MNAT1, DRG2, AXL, ATIC, APEX1,
PLPPR2, METTL5, MCOLN1, HIPK1, H2BC17, H2AC17, AGPS, WDR62, TRIP6, THAP8, SURF6, SSU72, RPL5, NCOA3, CHAMP1, CFL2, ZNF233, SLC24A1, RIF1, ORC4, MBD5, MAPK8IP3, INTS14, H4C4, CTNNB1,
COMMD1, ARL1, EIF2B3, NSFL1C, NCOA7, H3C2, GFRA1, CACNB4, APOA2, VIM, MIPOL1, DCP1B, CDC27, ATP9A, ABCC6, ZNF461, TOR1AIP1, HACE1, EIF3D, ZNF292, TRIM44, SLC35A3, PTPRG, POLE4, LONP2,
DYM, DCP1A, ARHGAP19, ABCC11, MRPS31, METTL9, MARCHF7, LOC110384692, KIAA1586, ESD, C4B_2, C4B, C4A, ANKRD36, ADAMTS10, TMA16, SUMF1, NR3C1, MYG1, CTTN, ZNF341, PCGF3, UGT2B10, SMARCD2, RAB7B,
NFE2L2, WASL, SPRED1, NDUFA11, LSM5, ANP32A, GDF5, EXD2, CEP250, TMEM222, SMARCC2, RANBP2, DDX3X, ZC3H6, NUBP1, MRPL4, STMP1, PYURF, PIGY, NFU1, HERC3, HAGH, FAHD1, DLL3, YJU2B,
UBE2I, TOP3B, SCAND1, LCA5, CYP4V2, HDAC4, ZSCAN30, TVP23B, TMEM59L, TEX14, RAD51C, H4C15, H4C14, DENND5B, ZNF277, TMEM106B, RPS7, POLR3E, DOCK4, CCDC88A, BTG1, MBIP, LSR, BASP1, SLCO4C1,
MED7, MRPL19, LUC7L, DCBLD1, PDIA4, NEK11, ASTE1, SLC36A4, IARS1, CPE, COPS7B, ZNF639, SLC25A21, KATNA1, ANKRD36C, WDR48, SCN11A, OCLN, MYLIP, MRPS23, SLC11A2, ZSCAN12, JTB, STAT3, S100A13,
NCBP2AS2, NCBP2, GDAP1, CHTOP, CFAP298-TCP10L, CFAP298, SNTB1, BMS1, KIAA1958, HSDL2-AS1, TRAPPC6B, TMBIM6, ARPP19, TGIF1, TBCB, POLR2I, CHST15, C1orf53, ACIN1, CDCA7
